Gene set: abnormal red blood cell distribution width
Species: Mus musculus (genes given as human orthologs)
Database: Harmonizome dataset MPO Gene-Phenotype Associations
Description: an anomaly in the coefficient of variance (reference range) of the red blood cell volume for an organism (Mammalian Phenotype Ontology, MP_0010066)
Link: http://www.informatics.jax.org/searches/Phat.cgi?id=MP:0010066
Set type: phenotype
Association: gene-phenotype associations from phenotyping studies of knockout mice
Measurement: association by various assays depending on phenotype

Genes (69):
- ABCG5 (ATP binding cassette subfamily G member 5)
- ADGRF5 (adhesion G protein-coupled receptor F5)
- AHSP (alpha hemoglobin stabilizing protein)
- ANK1 (ankyrin 1)
- ARID4A (AT-rich interaction domain 4A)
- ATP4A (ATPase H+/K+ transporting subunit alpha)
- BACH2 (BACH transcriptional regulator 2)
- BNIP3L (BCL2 interacting protein 3 like)
- CDK5RAP2 (CDK5 regulatory subunit associated protein 2)
- CHSY1 (chondroitin sulfate synthase 1)
- DBN1 (drebrin 1)
- DDX55 (DEAD-box helicase 55)
- E2F4 (E2F transcription factor 4)
- EP300 (EP300 lysine acetyltransferase)
- EPOR (erythropoietin receptor)
- ERP44 (endoplasmic reticulum protein 44)
- EXOC6 (exocyst complex component 6)
- FAM53B (family with sequence similarity 53 member B)
- FBXO7 (F-box protein 7)
- FECH (ferrochelatase)
- FOXP3 (forkhead box P3)
- GIMAP1-GIMAP5 (GIMAP1-GIMAP5 readthrough)
- GPRC5B (G protein-coupled receptor class C group 5 member B)
- HBA1 (hemoglobin subunit alpha 1)
- HBZ (hemoglobin subunit zeta)
- HK1 (hexokinase 1)
- HMOX1 (heme oxygenase 1)
- JAK1 (Janus kinase 1)
- JAK2 (Janus kinase 2)
- KCNE2 (potassium voltage-gated channel subfamily E regulatory subunit 2)
- KLF1 (KLF transcription factor 1)
- KLF13 (KLF transcription factor 13)
- KLF3 (KLF transcription factor 3)
- LDHA (lactate dehydrogenase A)
- LIG1 (DNA ligase 1)
- LZTR1 (leucine zipper like post translational regulator 1)
- MAN2A1 (mannosidase alpha class 2A member 1)
- MAP3K1 (mitogen-activated protein kinase kinase kinase 1)
- MGAT4B (alpha-1,3-mannosyl-glycoprotein 4-beta-N-acetylglucosaminyltransferase B)
- MIR144 (microRNA 144)
- MIR451A (microRNA 451a)
- MYSM1 (Myb like, SWIRM and MPN domains 1)
- NFE2L2 (NFE2 like bZIP transcription factor 2)
- NPM1 (nucleophosmin 1)
- NPRL3 (NPR3 like, GATOR1 complex subunit)
- PDGFRB (platelet derived growth factor receptor beta)
- PITRM1 (pitrilysin metallopeptidase 1)
- PRDX1 (peroxiredoxin 1)
- PRKAA1 (protein kinase AMP-activated catalytic subunit alpha 1)
- PRKAB1 (protein kinase AMP-activated non-catalytic subunit beta 1)
- PRKAG1 (protein kinase AMP-activated non-catalytic subunit gamma 1)
- PRKG1 (protein kinase cGMP-dependent 1)
- RASA3 (RAS p21 protein activator 3)
- RSAD1 (radical S-adenosyl methionine domain containing 1)
- SLC11A2 (solute carrier family 11 member 2)
- SLC40A1 (solute carrier family 40 member 1)
- SPTA1 (spectrin alpha, erythrocytic 1)
- SPTB (spectrin beta, erythrocytic)
- SQSTM1 (sequestosome 1)
- TAL1 (TAL bHLH transcription factor 1, erythroid differentiation factor)
- TCEAL9 (transcription elongation factor A like 9)
- TF (transferrin)
- TMPRSS6 (transmembrane serine protease 6)
- TTC7A (tetratricopeptide repeat domain 7A)
- ULK1 (unc-51 like autophagy activating kinase 1)
- UROS (uroporphyrinogen III synthase)
- XBP1 (X-box binding protein 1)
- ZC3HC1 (zinc finger C3HC-type containing 1)
- ZFPM1 (zinc finger protein, FOG family member 1)
